Organism: Rattus norvegicus
Source: miEAA, miRWalk GO mature

microRNAs (5):
- rno-miR-124-3p
- rno-miR-146a-5p
- rno-miR-23b-3p
- rno-miR-29a-3p
- rno-miR-29b-3p

microRNA set: GO0005518 collagen binding
